Organism: Mus musculus
Source: Alliance of Genome Resources disease annotations
Evidence codes: IEA electronic annotation

Associated genes (1):
- Ift172 (intraflagellar transport 172): implicated via orthology, IEA based on IFT172 (Hsa)

Disease: short-rib thoracic dysplasia 10 with or without polydactyly
An asphyxiating thoracic dystrophy that has material basis in homozygous or compound heterozygous mutation in the IFT172 gene on chromosome 2p23.
Identifier: DOID:0110091
Synonyms: SRTD10
Parent terms: is a asphyxiating thoracic dystrophy; is a autosomal recessive disease
